Organism: Homo sapiens
Source: Human Phenotype Ontology gene annotations

Genes with this phenotype in their diseases (5):
- MACF1 (microtubule actin crosslinking factor 1): lissencephaly 9 with complex brainstem malformation (OMIM:618325, 9/9)
- RERE (arginine-glutamic acid dipeptide repeats): neurodevelopmental disorder with or without anomalies of the brain, eye, or heart (OMIM:616975, 1/8)
- TUBB3 (tubulin beta 3 class III): fibrosis of extraocular muscles, congenital, 3A, with or without extraocular involvement (OMIM:600638, 7/8)
- PI4K2A (phosphatidylinositol 4-kinase type 2 alpha): neurodevelopmental disorder with hyperkinetic movements, seizures, and structural brain abnormalities (OMIM:620732, 1/3)
- ZEB2 (zinc finger E-box binding homeobox 2): Mowat-Wilson syndrome due to a ZEB2 point mutation (ORPHA:261552, frequent)

Phenotype: Hypoplastic anterior commissure
Underdevelopment of the anterior commissure.
Identifier: HP:0030303
Parent terms: is a Abnormality of the anterior commissure
